Organism: Mus musculus
Source: miEAA, miRTarBase mature

microRNAs (1):
mmu-miR-124-3p

microRNA set: Axin2
